Organism: Danio rerio
Source: Gene Ontology annotations
Aspect: biological process
Evidence codes: IGI genetic interaction; IMP mutant phenotype

Genes annotated directly (3):
- dcc (DCC netrin 1 receptor): acts upstream of or within, IMP PMID:22956848
- dpysl2b (dihydropyrimidinase like 2b): acts upstream of or within, IGI with ZFIN:ZDB-MRPHLNO-121029-1, ZFIN:ZDB-MRPHLNO-250130-2 PMID:38830696; IMP PMID:38830696
- klc1a (kinesin light chain 1a): acts upstream of or within, IGI with ZFIN:ZDB-MRPHLNO-121029-1, ZFIN:ZDB-MRPHLNO-250130-2 PMID:38830696; IMP PMID:38830696

GO term: anterior commissure morphogenesis
Generation of a long process of a CNS neuron, that carries efferent (outgoing) action potentials from the cell body in one half of the cerebral cortex towards target cells in the contralateral half. This axonal process is a member of those that make up the anterior commissure, a small midline fiber tract that lies at the anterior end of the corpus callosum.
Identifier: GO:0021960
Parent terms: is a central nervous system projection neuron axonogenesis; part of telencephalon development
